Organism: Candidozyma auris
Source: Gene Ontology annotations
Aspect: biological process
Evidence codes: IEA electronic annotation

Genes annotated directly: acts upstream of or within, IEA (7):
CJI97_002305, CJI97_005329, CJI97_003537, CJI97_003946, CJI97_003604, CJI97_003017, CJI97_005123

GO term: L-histidine biosynthetic process
The chemical reactions and pathways resulting in the formation of L-histidine, 2-amino-3-(1H-imidazol-4-yl)propanoic acid.
Identifier: GO:0000105
Synonyms: histidine anabolism; histidine biosynthesis; histidine formation; histidine synthesis
Parent terms: is a amino acid biosynthetic process; is a aromatic amino acid biosynthetic process; is a imidazole-containing compound metabolic process; is a proteinogenic amino acid biosynthetic process
